Organism: Homo sapiens
Source: Harmonizome dataset Pathway Commons Protein-Protein Interactions
Set type: interacting protein
Association: protein-protein associations from low-throughput or high-throughput protein-protein interaction data
Measurement: association by data aggregation

Genes (358):
RPS28, GTPBP10, ELAVL1, PRMT1, SUPV3L1, HNRNPLL, U2SURP, RPS17, AKAP8, USP7, IGF2BP2, DHX38, VARS2, NME2, NONO, HNRNPM, CPSF7, UQCRFS1, PRPF19, RBM14, POLR1C, CWF19L1, ARRB1, TXNDC17, RPS9,
SRSF7, ILF2, BYSL, RBM3, SRPRA, TAF15, MARS1, ABCF1, MCM5, SRSF4, EIF3C, RPS6, AP2A1, CCT7, MARCKS, RPS3A, FXR1, CCT2, FEN1, DPY30, MRPS12, FARP1, RBM10, EIF2S1, SGPL1,
NUDT21, EIF4H, MAP4, EIF2S2, LARP1, CCAR1, SFPQ, SRSF5, MCM3, SRSF3, PECR, HNRNPA1, H4C6, CNP, EIF2S3, DDX47, DDX17, VMA21, NME1, XRN2, SUCLG2, TOP1, RPL27A, RPL23, KHSRP,
GPKOW, MTREX, POLRMT, EPRS1, POP5, KHDRBS1, TUBB, CCT5, SF3B3, RPA1, ACLY, TMEM214, NELFCD, EMG1, DUS3L, DDX3X, RPL26, ASPH, H3-3A, XRCC5, PUS1, POLR3A, RPL24, POLR2E, OXCT1,
HNRNPL, RPS12, RPS24, LRRC59, RPS10, HNRNPA2B1, ILF3, TRMT112, SNRPB2, RPS18, SMU1, RPS26, IMPDH2, IARS1, GEMIN5, EIF3A, MMS19, SNRPE, SVIL, GTF2I, PRKDC, FUS, IGF2BP1, AIMP1, RPN1,
ACOT9, SRSF1, TRMT6, NELFB, NELFA, CDC5L, MOGS, PIP4K2A, RTCB, CKAP5, SSB, HEXIM1, HNRNPK, EWSR1, SRSF6, UBC, TP63, TSR1, PLK1, EIF4G1, HMGB1, EIF3F, SND1, HMGB2, MICU1,
SNRPD1, EML4, UBAP2L, TUBA1C, ZNF787, RPL23A, RNMT, MYBBP1A, LUC7L, SRSF9, HMGB3, HKDC1, XRCC6, SLIRP, RPL5, NOC4L, TFPI, EIF4E, CPSF1, EED, NUCLEOLIN, HS2ST1, SNRPC, ZC3H4, RBMX,
RARS1, PSPC1, SF3A1, ME2, DRG1, RPS7, CPSF2, HNF4A, HNRNPD, POP1, ZC3HAV1, HNRNPU, DDX21, SRP14, SF3B5, DHX15, RPS23, RPL8, DDX39B, DDX55, MPHOSPH10, RBM39, G3BP2, LSM14A, SNRPA,
PRPF6, RPS3, POLR2C, RCC1, EIF5B, DNAJC9, RPL22, GUF1, STRAP, NARS1, LUC7L3, NOLC1, ABT1, PEG3, U2AF2, IGF2BP3, DDX1, RPA3, SNRPD2, HEXIM2, RPS4X, TRMT61A, SRSF2, H1-2, KARS1,
TSLIG3B, SNRPD3, LRPPRC, PRP4K, RRP12, HSDL2, TFB2M, HNRNPDL, CLPB, POLR2B, RPL38, SELENBP1, RPS4Y1, QARS, U2AF1, DBR1, SH3BGRL, EIF3D, RPA2, FBL, NSUN2, PABPN1, DDX54, PLAUR, DDX6,
TRMT2A, LUC7L2, SNRNP200, TFAM, FASTKD2, CCT3, DARS1, PPP1CA, DAZAP1, DHX9, RPL35, FUBP1, CPSF6, PGD, POLR3D, SMARCC1, HNRNPH1, HDLBP, RPL31, CCT6A, SRP9, P4HB, HNRNPR, TSLIG3A, EIF3L,
EXOSC4, HNRNPAB, VCL, EFTUD2, RBM42, ESF1, G3BP1, PEG10, APEX1, RPS8, TCP1, SYNCRIP, IK, RPP30, TRIM28, AIMP2, DHX16, EIF4B, CCT4, SPTY2D1, ASF1A, RSL1D1, RPL17, RPS11, POLR3C,
IMP3, RPS29, SF3A3, SSBP1, RPS15A, HSPA9, SF3B2, SART1, VAPB, DDX18, DDX46, CAPRIN1, TOX4, SNRNP70, NMT1, NOP9, CIRBP, DKC1, CHCHD1, ZC3H15, CCDC124, HNRNPA3, TSN, DDX5, ALYREF,
GTPBP1, RPS13, HSPA8, EHHADH, RPS14, DHRS2, RTRAF, CSDE1, RPL3, PUS7, SF3B1, HNRNPA0, LRRC47, RPS25, SERBP1, FN1, API5, USP10, SUB1, CSNK2B, EIF4A1, PPP1R10, RPS2, TJP1, PLOD1,
WBP4, WWOX, BARD1, PRPF8, USP39, TARDBP, TJP2, SPATS2L

Gene list: SCAF4
SR-related CTD-associated factor 4. This gene likely encodes a member of the arginine/serine-rich splicing factor family. A similar protein in Rat appears to bind the large subunit of RNA polymerase II and provide a link between transcription and pre-mRNA splicing. Alternatively spliced transcript variants have been described. [provided by RefSeq, Feb 2009] (NCBI Entrez Gene Database, 57466)
Link: http://www.ncbi.nlm.nih.gov/gene/57466
